Organism: Mus musculus
Source: Enrichr library ENCODE TF ChIP-seq 2015
Set type: target genes near binding peaks of a transcription factor in ChIP experiments
Resource: http://genome.ucsc.edu/ENCODE/downloads.html

Genes (2246):
Ppp1r9b, Scarna2, Tent5a, Nefh, Pcdhgb7, Mc5r, Eif2b5, Aox1, Lpcat4, Mapk14, Mat2a, Mrgbp, 2200002D01Rik, Snhg12, Parp3, Zzz3, Hook2, Aox3, Myo3b, Pced1a, Amn, Adat1, Lmbrd1, Ino80dos, Abca1,
Ttc19, Vps36, Wdr37, Rps3a1, Ptma, Fam243, Fam187b, Snx19, AW495222, Afmid, Mtfp1, Med23, Thap11, Dtymk, Actr1a, Jagn1, Rpl10a, Atxn7l1, Tas1r1, Ehd2, Timm22, Btbd6, Dstyk, Ifih1, Myoz1,
Gask1b, Rex1bd, Cep120, Cox6a1, Atp5me, Kcnk4, Crebl2, 1600014C23Rik, Cby1, Eid2b, Iqgap2, Tasp1, Cercam, Mthfsl, Eif2s1, Snord1c, Pink1, Abhd5, Gm13276, Nrp2, Slc10a4-ps, C230035I16Rik, Nt5c, Utp3, Nop10,
Art4, Rtca, Sik3, Exosc6, BC003331, Nae1, Cstl1, Suox, Sh3bp5, Abt1, 9830166K06Rik, Cfap97d1, Pigo, Gm19897, Lrrc45, Bola3, Aplf, B3gat2, Dynlt2a2, Gng8, Ciroz, Ccdc110, AA388235, Zbtb33, Kbtbd13,
Cybrd1, Nxpe4, Fam161a, Trmo, Rnpepl1, Kctd18, Arl2, Hes2, Plekho2, Usp2, Klhdc10, Abcc5, Nol7, Aldh18a1, Fimp1, Ttc7b, Kifap3, Mir449a, Rffl, Zfp593, Fchsd2, Pex5, Trappc5, Prss32, Slc9a1,
Emp3, Rapgef1, Nms, Flt3l, Erh, Polr2i, Dtwd2, Rad51ap1, Dapk2, Ap1m1, 4930481A15Rik, Cog1, C030006K11Rik, Arl8b, Dop1a, Tmtc2, Hectd1, Mtrf1l, Apob, Rtn4, Dnajc11, Uck1, Eln, Eif3g, Ahcyl1,
Myog, Asb4, Tmem201, Eef1a1, Ndrg3, Cdk2ap2, Pola2, Coro2a, Spdye4b, Cpt1a, Peg12, 4933432I09Rik, Tns1, Trpv2, Map7, AI847159, Pxn, Rpp21, Ubb, Mir743b, Mir3100, Wdr5, Atp5mj, Gnmt, Snapin,
Mcm5, 2010204K13Rik, Dynlt2a3, Lactbl1, Fam236c, Tor2a, Ift38, Gm8439, Apmap, Zfta, Lgr6, Mtres1, Cntrl, Gabpb2, Pgghg, Zfp983, Glyctk, Zfp696, Mir499, Tstd3, Irak2, Aadat, Ngfr, Slc16a14, Fto,
Chrm1, Mir191, Rnf215, Myo1a, Nhej1, 4930579G24Rik, Artn, Trim14, Bola2, Spag7, Dhx34, Kpna6, Orai1, Asic1, Snord82, Fbxo7, Tbc1d7, LOC100503496, Mir200c, Paxbp1, Gorasp2, Asb16, Slc39a13, Samd1, 9530026F06Rik,
Pold1, Zfp788, Tchp, Ap1b1, Limk2, Mapk1ip1, Snora68, Mir615, Cdh24, Zfp335, Trappc3, Mthfd1l, Tmem62, Rpl27, Dpp8, Timm21, Atosa, Zfp568, Rmc1, Abhd11os, Gm2011, Zmym2, Nup133, Tmem106c, Narf,
Hnrnph1, Ptprv, 9530052E02Rik, Phf1, Trrap, Adk, Ermardl2, Icam4, Mfap1b, Egr2, 9330179D12Rik, Pim1, Pabpc4, Med13, Snapc5, Ddias, Snord95, Ccdc97, Mpnd, Snord83b, Pmm1, Mrpl11, Catip, Mir425, Nme8,
Got1l1, Tprg1l, Ephb1, Kif26a, AI506816, Cimip5, Mrps14, CML3, Cd276, Tex22, Tonsl, Rps5, Sack1e, 6030440G07Rik, Nfkb2, Ube2l6, Ndufb7, Mir1892, Zc3h14, Eid2, Rpl36a, BC030867, Bacc1, Mbd4, Prelid1,
Rpgrip1l, Atp6v0e2, H2ac13, Pop5, Acyp1, Twsg1, Mrpl17, 1700109G15Rik, Megf8, Avl9, Det1, Zfp949, Rbm45, Zbtb45, Mpp2, Adar, Trpm5, Samd9l, Gadd45g, Gas2l1, Cog2, Pgam5, Nt5c1a, Trp53, Gnpda1,
Ms4a10, Ttc5, Rrm2, Mir92-1, Trappc3l, Rev1, Ifnz, H4c11, Mtf1, Srd5a3, Stk4, Sec14l1, Muc1, Lrrc15, Ep400, Bbc3, Ydjc, Gemin4, Tekt4, Sdf4, Otud3, Mir129-1, AA387883, Sox6, Nudt5,
Tmem163, Rfwd3, Cfap52, Cd300lg, A930015D03Rik, Ephb6, A730008H23Rik, Oxld1, Scd2, Ccdc83, Tsc22d2, Cdk6, Ube4a, Kazald1, Mrpl45, Myh11, Tor3a, Eif3f, Edar, Grpel1, Dlx2, Wfikkn1, Pcdhb17, Penk, Ythdf2,
S1pr4, Carm1, Defb21, Med4, Tssk6, 4930521E06Rik, Kmt2b, Stum, Or52z1, 9330175M20Rik, Slc6a4, Slc36a1, Snord110, Tctn3, Spc24, Lif, Ankrd13d, Rhox11, Zdhhc18, Col13a1, Slc25a22, Pierce1, Gm20754, Tspoap1, Smim13,
Mir148b, Tbx6, Tmem232, Arf5, Polr1f, Crk, Psmg3, C87198, Srp9, Nbn, Ddx24, Taar9, Tmem14a, Gimap3, Cspp1, Sorcs2, Lmtk2, Skic8, Dazap2, Tprkb, Sfn, Adcy7, Zbtb34, Spart, A930001C03Rik,
Zfp560, Coq2, Hes6, Sack1h, Mir484, Tyro3, Rpl38, Nes, Zfp786, Slc41a3, Man2b1, Col14a1, Azi2, Ercc5, Mafa, Mir20a, Man2a2, Cnnm4, Serpinb9, Hsd17b6, Tmem87b, Dusp16, Atg9b, A630001G21Rik, Prkag1,
Smoc1, Klc2, Gins4, Ppp1r14a, Vps16, Ppfia4, Nudt1, Rtn4rl1, Efcab6, Trib3, Ntn5, Haus4, Slc25a45, Kifc1, Snrnp25, Ryr1, Dnajb5, Esr2, Senp3, Mipep, 9530082P21Rik, Jun, 1700063D05Rik, Wdr70, Rpl7l1,
Lrig2, Pitpnm1, Bud13, Spsb2, 2410004B18Rik, Abcb8, Rpp25l, Rcor1, Cabp1, Ceacam19, Gm13275, Als2, Ankrd2, Ahdc1, Runx1, Madcam1, E030013I19Rik, Spry1, Rbis, Prss57, Ankrd13b, 4930465K10Rik, Mfap1a, Dhx8, Mlst8,
Ache, Akap14, Akap8l, Gm15408, H6pd, Grk5, Fbxo34, Cdc14a, Mir2861, Cideb, Tspan18, AV051173, Sf3b2, Slc30a1, Pcdhb4, Pnp, Drc12, Kcnk13, Nceh1, Mical3, Ahsa1, Pcbp2, Fkbp2, Lsm4, Rplp0,
Vipas39, Tk1, Tm7sf2, Stx3, Grin1os, Alkbh4, S100a7a, Slfn3, Snord37, Rabggta, Retreg2, Csf3, Psmd6, Vps18, Zfp593os, Rcor2, Plch2, Phykpl, Plcl1, Kcng3, Bclaf3, Ppm1f, Clcn2, Pear1, Palm,
Tbc1d9b, Wnt7a, U05342, Ess2, Tmem82, Gm20199, Parp9, 1700072B07Rik, S1pr1, Rab11fip4os1, Dbil5, Mmp17, Pih1d1, Igsf8, Uqcrc2, Snora61, Ccdc186, Gm20753, Wdr41, Edrf1, C1qa, Rac3, Ube2e3, Cfap77, Ncf1,
Tesk2, Tbcb, Sypl1, Hcrtr1, Ets2, Ferry3, Lrp10, Nit2, Arhgap9, Grk4, Sirt7, Cfap68, Gm3336, Cdk5rap3, Ccdc142, Pitpnc1, Slco2b1, Nxph1, Inka1, Sars2, H2bc26, Rplp1, C1rb, Atxn2l, Pepf,
Ppif, Kdelr1, 5730420D15Rik, Prkab1, Zfp91, 2700054A10Rik, Dnm1, Ing5, P2ry13, Ift46, Slc25a23, Rfx7, Gm13003, Traf7, Mmaa, Pagr1a, Iah1, Dhx9, Telo2, 1700030J22Rik, Fbxl6, Zfp386, Ralgds, Pidd1, Hnrnpdl,
Grifin, Aldh8a1, Brd7, Mdm2, Zcchc4, Apoo-ps, Rasl11a, Rpl37, Plec, Gpr108, Zfp52, Mien1, Hddc3, Mars1, Slc9a4, Pds5a, Rnf8, B3gnt9, Cemip2, Ppm1j, Lsm2, Fcho2, Catsperz, Slc52a2, Ube2q1,
Ppard, Trex1, Enoph1, Gucy1b2, 4930524O08Rik, Scai, Rrp1, Kdm3b, Spryd4, Man2b2, Ankle1, Nrxn2, Serpinb1a, Mir3086, Gm19299, Sf3a3, Wwox, Mrps12, Oma1, Tle6, Ybey, Mrpl38, Nwd1, Gm13031, Hbq1a,
Tango6, Nabp2, Scap, Rasd1, Dact3, Plpp5, Nek7, Tmed4, Dhrs13, Gtf2h2, Slc25a28, Exog, Zng1, Pfdn5, Abca2, Fam167b, Gli1, Ago1, Pinlyp, Gm10825, Apoo, Upk1a, 1700003M07Rik, Mir5132, Lyzl6,
Cops5, Rraga, Ints15, Coro1c, Cfd, Setd6, Marchf9, Slx1b, Bvht, Pradc1, Nckap1, Tmco1, Dera, D5Ertd605e, Nob1, Mapk9, Igfbp4, Bcas2, Frmd6, 1700017G19Rik, Gvin1, Gnat1, Wbp2, E130018N17Rik, BC004004,
Relt, Mir24-2, Mirlet7b, Nkiras2, Man2c1, Or6s1, 2210409E12Rik, Noc3l, Gm7457, Nol9, Zfp746, Hjurp, D330023K18Rik, Ppp2cb, Gbp3, Polr2c, Fntb, Elp6, Slc4a9, Nyap1, Npm3, Arid2, Mllt1, Ppa2, Isca1,
Gm14164, Rpl5, Cdk18, Fads2, Trim34a, Ppdpf, Hycc1, Glipr1l1, Rps14, Kdm1a, Prph, Cdc123, Slc25a37, Slc48a1, C330013E15Rik, Snrpe, Comtd1, Ap5b1, Fem1a, Brk1, Adprs, Mir3058, B4galt7, Haspin, Bysl,
Hmg20b, Kifc5b, Prdx1, B9d1, 6530411M01Rik, Zfp948, Mthfd2, Scrn2, Rnd2, Tmem270, Morn3, Tmem50a, Ltbp2, Gm3086, Rab12, Mesp1, MIR1965, Rab32, Tmcc2, Espn, Smap2, Cdk5rap1, Abca3, Hspb9, Rasal1,
Kansl1, Lrrc41, Stag2, Arrdc1, Pom121, Npdc1, Gatb, Mtx1, Irf9, Tfeb, Snx15, Tor1aip2, Mir17, Gm16897, Cbfa2t3, Gjc2, Kif23, Rad51d, Cdh10, Mrpl23, Spata31e2, Neurog2, Hs1bp3, Sorbs2os, Trip10,
Aaas, Tcam1, Mir5126, T2, Mterf1b, Adsl, Ppm1g, Rab37, Cdkl4, Rnf41, Gm6225, Acadvl, Baz2a, Dok4, 1700018F24Rik, Grina, Cutc, Dhrs1, Sh3gl1, Usf2, Rrbp1, 1700030A11Rik, Fam131b, Cnn2, Pdzd9,
Map2k1, Ncbp3, Timeless, Mir718, Ift122, Slc17a7, Dnmbp, Larp1b, Mical2, Syngr1, Ndufa6, Ypel2, Pgm3, Mrpl9, Gvin2, Ccna2, Zfp51, Epb41l4aos, Map3k6, Pisd-ps2, Necap2, Polr2h, 4933412E12Rik, Foxa1, Fbxo42,
Papss2, Ddo, Guca1b, Polm, Rgs3, Gfi1b, Gys1, P3h3, Eif2b4, Ctso, Rn4.5s, Cyp2w1, Hoxd3os1, Pklr, Bcl2, Wdfy2, Ppp2r2d, Plekhb1, Ehd1, Cars2, Selenoi, Myo1h, Tmem95, Trim31, Snord73b,
Ptk2b, Atosb, Snai1, Denr, Nop14, Mapkapk3, Unc45a, Akt1, Dennd10, Camta2, Ptpre, Hsp90ab1, Mt2, Ttc9b, Hexim1, Btbd18, Snora7a, Gpr107, Rnf126, Slc25a5, Celf5, Gdf15, Mettl2, H3f3b, Cibar2,
4933427E11Rik, Drc2, Fadd, Dip2b, Snord43, Ocstamp, Foxd2, Gprasp2, Gm5820, Adss1, Sbf1, Spr, Lrrc3c, Tcp11, Or10h5, Aurkaip1, Gtsf1l, Ercc4, Ssh2, Rxfp3, Mir19b-1, Fxr2, Arhgdia, Sart3, Pym1,
Tmem267, Lyl1, D030056L22Rik, Abr, Gm19345, Zmynd10, Akr7a5, Slc5a5, Nol11, Polr3a, Smim24, 1700020M21Rik, Rpl7, Zfp652, Pex7, Mtag2, Ifi203, Hsd17b14, Kptn, Pdk2, Ciao3, Tdrd12, Cebpe, 4933422A05Rik, Rwdd3,
Gnl3l, Sap25, Adam9, Tlr1, Rbm48, Ptp4a2, Clu, Grk2, Npr1, Nop9, Tubb5, Taf1c, Dipk1a, Trmt10a, Mir3065, Dennd2b, Ajm1, Psmb4, Gm16796, Acss2, Rdh11, Cct7, 4632415L05Rik, Socs3, Mrm1,
Rab24, C1ra, Slc52a3, Spata33, Ap4e1, Tmc8, Cox19, Elf4, Il3ra, Gm17762, Etohd2, Npcd, Cul5, Psmc3ip, Ppfia3, Abcc10, Glt6d2, Mir17hg, 1700025N23Rik, Bambi, Fgf15, Fuca1, Zfp341, 4930509E16Rik, Rae1,
Gnptab, Zdhhc6, Vegfa, Plrg1, B3gnt8, Snord57, Tsen54, Ube3d, Inpp5e, Urad, Suds3, Syngr2, Rbak, Rwdd2a, Cplane2, Tpgs1, Kyat1, Slc66a1, Glipr2, Vps37d, Stat6, Npl, Slx9, Atp7a, Gigyf1,
Adgrf3, Baz1b, D730005E14Rik, Piezo1, Dlk2, Lrrc59, 5430405H02Rik, Ptges2, Gm13287, Ddx46, Cacybp, Mir3960, Tap2, Vti1a, Cryba2, Itga4, Cdc42ep4, Mettl25b, Pcdhgb8, Amh, Adrm1, Ercc1, Gga1, Rrh, Bbs1,
Fam241b, 1700034H15Rik, H2az1, Cntnap1, Saal1, Klhl11, Gnai3, Nsfl1c, Bsg, Gata3, Tex264, Rtn2, 1110038B12Rik, Slc12a9, Castor1, Abhd14b, Snhg7, Tor1aip1, Pstk, Vps35l, Gas1, Mettl5, Miso1, Jrk, Erp27,
Scpep1, AU022754, Vkorc1, H2ac25, Cyp21a1, Grn, Plin3, Diaph1, Qtrt1, Pomk, Cdc73, Kmt5a, Eef2kmt, Zfp113, Cdk17, Prss56, Gda, Tm4sf5, Pdcd2l, Sec14l5, Mir3074-2, Tecr, Cenpb, Slc44a4, Itln1,
Spred1, C330022C24Rik, Fam220a, Niban3, Dand5, Vamp5, Cdk9, Trim50, Cpz, Alg10, Coxfa4l2, Mettl17, Tapbp, Coasy, Dnah1, Lmo1, Polr2j, Pcp4, Mir143, Pcnt, Plpp2, Gm13286, Rin1, Prmt9, Tnk2,
Cox6a2, Letmd1, Gm13277, Ocel1, Wdr38, Nop56, Usp42, Dnajc27, Ermardl1, Npff, Galp, Mir688, Golga2, Fermt3, Ccny, Nudt17, Cped1, Krtap10-20, Rai1, Rpgr, Copg1, Ltbp4, Tmem170, Mxd1, 0610040F04Rik,
Accsl, Tlcd1, F730043M19Rik, Arhgap39, Myc, Supt16, Tsc1, Sfpq, Mylpf, Lrwd1, B230206H07Rik, Ddx47, Rars1, Scnn1g, Msra, 2610524H06Rik, 1700069L16Rik, Fam98b, Lrp4, Mir1893, Gng10, Prodh2, Sh3glb1, Alpk1, Prnd,
Nipbl, Lgi4, Bdh2, 1700110K17Rik, Cthrc1, Chpf, Mfsd8, Rpl8, Scn3a, 2810404M03Rik, Pabpc1, 2310001K24Rik, Got2, Cdc42ep2, N4bp2l2, Snrpd1, Mcph1, Ndufab1, Arrb2, Crh, Tinf2, Zfp809, Zswim7, Scaf8, Lama5,
Irgc, Irs2, Klhl24, B4galnt1, Nme6, Dhx58, Ints14, Dhrs3, Tesk1, Gm4598, Sfxn3, Snora17, Srcin1, Ciz1, Mir23a, Ankrd46, Ctxn1, Fbxo33, Ruvbl2, Hoxc10, Ptgdr2, Rack1, Tmem11, Cnnm2, 1700037C18Rik,
Cpsf7, Lyrm9, Pex26, Pigc, Rassf5, Fthl17f, Abtb2, Get1, Dph7, Edn1, Rab26os, 3110070M22Rik, 4930478P22Rik, Nme1, Zfp663, Fut7, Ascl5, Asf1b, Dapk3, Marcksl1, Pigz, 2010003K11Rik, Slc43a2, Tagln, Sec24c,
Rufy2, Ccdc124, Or1ab2, Dync1li2, Gm15772, Wfdc9, Ndufs2, Prcp, Idnk, Nr1h3, Rasgrp2, Dctpp1, Khk, Nhp2, Socs2, Tgfb1, Dusp28, Mapk1ip1l, Kifc2, Nol4l, Tmem167b, Snord52, Rab5if, Wiz, Adnp,
Tmem44, Sdad1, Chd9, Msh3, C1qbp, Fbxo6, Utp25, 1700088E04Rik, Msantd1, Sik2, Zfp54, Pds5b, Bcl6b, Tpd52l1, M1ap, Tigd2, Efnb2, Wnk1, Dnajb9, Rhod, Asb6, 4930524C18Rik, Adam6b, Pdxp, Dgcr6,
Dtx3l, Matcap2, Rasl2-9, Tpd52l2, Socs1, Cox17, Ccdc191, Cops7a, Tcea2, Tescl, Cacna1s, D330050G23Rik, Calcoco2, Scaf11, Lrrn3, Klf1, Cnih1, Def8, Neu1, Jak2, Prpsap1, Mrpl16, Tha1, C87436, Adhfe1,
Trip6, 1700048M11Rik, Ppp6r2, Rbm15b, Adra2b, Abcc8, Aldh5a1, Pip5kl1, Rexo1, Etfdh, Ilf3, Mcm3ap, Stag1, Dbnl, Adra2a, Spns1, Psmc4, Hcn3, Hdac10, Rab3ip, Git1, Meaf6, Ubr3, Actb, Grm8,
Psma1, Hoxc5, Coil, Klk10, Prmt2ip, 4930432J09Rik, Nat8f4, Elob, Lamc1, Cuedc2, B230217O12Rik, Zc2hc1c, Tex261, Psg19, Clec4g, Fam227a, Olfml3, Ddah2, Fndc5, Rmnd5a, Zfp764, Fthl17c, Wsb2, Arrdc3, Ptpn7,
Fam174c, Oxt, Pole, Grhpr, Ftx, H13, Rhbdf2, Tmem220, Anp32b, Ankrd39, AU021063, Golgb1, Trim80, Irak1, Etv2, Pop7, Ngdn, Tnfaip8l2, Fbxl22, Arl5c, Map3k3, Hgfac, MIR3096B, 1810034E14Rik, Ect2l,
Qser1, Mrps2, Nemp1, H2-T11-ps, Becn1, Nudt8, Efna1, Slfn1, Snora34, Ccr10, Scara5, Atp6v1g2, Yju2, Zfp821, 4930503O07Rik, Dhrs4, MIR3096, Kcna7, Cdk3, Upf3a, Cblc, Dnajb2, Crocc, Plbd2, Col1a1,
Drc10, Plekhg5, Erap1, Smim12, Rhog, Ccdc126, Tmem278, Arhgef39, Smim8, Ptprf, Mycl, Mir5121, G530011O06Rik, Sdf2l1, Ogfod2, Mterf1a, Plin4, 1700028I16Rik, Stk11, Akap17b, Dtd1, Cd6, Esco1, Fancc, Plcd3,
Commd1, Usp22, Caskin2, Rabac1, P2rx1, Plk4, Ptpru, Gfm1, Bhlhe40, Slc26a6, Mir466i, Xylb, Tgm2, Dctn1, 1700007F19Rik, Cnppd1, Stra8, Mir5122, Tmem141, Mrpl53, Tex2, Wdr76, Dip2a, Matn4, Decr2,
Gm6525, Pxmp2, Myh3, Frg1, C1rl, Tox4, Ccr4, Nectin2, Secisbp2, Marf1, Tgfb1i1, Uqcrh, Hbq1b, Aldh16a1, Msh4, Ocm, Cenatac, Npc1, Klc3, Tmem260, Tgfa, Atad2b, Trim46, Traf5, Ush1g,
AI413582, Fes, Tsen2, Isg20l2, Zfp251, Tmem92, Abhd18, Ark2n, Arpc5, Rnf14, Dtl, Fam178b, Gm20604, DUSP13, Ripor3, St6galnac6, Dvl2, Zmym5, Ankrd6, Trim69, Clpb, Gja3, Pmvk, Angptl6, Dnpep,
Ctc1, Tial1, Itih1, Inhbe, Gm13272, Mpc1, Dusp12, Cnnm3, Ca13, Sh2d4b, Dusp23, R3hcc1, Elf3, Ppy, Klf16, Necap1, Cep85, Ppp1r13l, Ankrd52, Gimap8, Ddx20, Garin1a, Lsmem1, Arid3a, Rilp,
Cebpb, 3000002C10Rik, Smpd4, Pcdhgb6, Adck5, Oat, Ccdc137, Rcc1, Atl1, Dalrd3, Fmc1, Ino80d, Pafah2, Dnah2, Armc5, Snhg16, Nipal3, Snord99, Vav2, Mir92b, Nek8, Rhoc, Gm13289, Sik1, Kmt5b,
Nifk, Snord33, Rfc3, Itga8, Rhof, Mir2137, Atp6v0d1, Tshr, Cep76, Atxn1, Paip2, Adamtsl5, Slc12a3, Rnf214, Mir375, Pcdhb3, Zfp868, 3200001D21Rik, Ints7, Tirap, Vat1, Nomo1, Wee2, Ralgapb, Gm13278,
Xtbd1, Slitrk5, Cyb561d1, Saa3, Rhbdd2, Egr1, Pcdhb8, Thbs3, Kctd11, Slc35b1, Tent5b, Kctd6, Atp8b2, Dner, Abhd14a, Sdhaf2, Swap70, Hps1, Gaa, Psmc6, Slc39a9, Tnfaip3, Duoxa1, Cbx6, Lsr,
Uqcrc1, Lhx9, 4931408D14Rik, Ugcg, Ms4a19, Snora16a, Krtcap2, Ift22, Snhg15, Ap1m2, Fbl, Cnep1r1, Stpg1, Casp2, Slc30a5, Tyw3, 4930405A21Rik, Endov, Meltf, Stmp1, Magix, Odf2, Mettl25, Klhdc9, Rpl11,
Btg1, Rpl26, Itpk1, Apba1, Slc35b2, Gm13283, Znrf1, Fitm2, Adamts8, Rbm4b, Erlin2, Bak1, Crb3, Tph2, Cdc42bpg, Glod5, Tedc1, Fktn, Tspan1, Hif3a, Zbtb48, Ap5s1, Arrdc2, E330013P04Rik, Syt8,
Rbpjl, Lrrc24, Hdac1, Phlpp1, Rimbp3, Med20, Mgst3, Fmod, Ttyh1, Ndufaf4, Notum, Myo7a, Crbn, Aldh7a1, Smim5, Snord96a, Cyp1b1, Slc5a8, Itga10, U2af2, Tkfc, Gng7, Zc3h10, Patz1, A730043L09Rik,
Mapt, Snord32a, Fbxo43, Snx17, Galt, Mtfmt, Atp5mc2, Eldr, Gmfg, Aqr, Gm13288, Phyh, Nr6a1, Chd1l, Prss41, Pex1, Fndc8, Tpr, Cryz, Aoc2, Mnd1, P2ry6, Fam3c, S100a14, Snord93,
Amz2, Nfx1, Pts, Mast1, Rsad1, AK010878, Tmem198, Trp53rkb, Scgb1c1, Gzf1, Pex10, Crisp2, Erfe, Ctdsp1, Alox12e, Epha1, B3galt6, Bpi, Csnk2a2, Gprc5b, Gadd45gip1, Slfn5os, Rint1, Mir449c, Vaultrc5,
Bicdl2, Cenpc1, Rdh10, Pigv, Slc2a4, Ccin, Mettl21a, Alkbh2, Il17rc, Wrap53, Cdc16, Tfap4, Gclm, Rufy4, Ltb, Zfp639, Galnt10, Samd4b, Cyp1a1, Apobec2, Irf5, Echdc1, Erbb3, Cldn20, Col26a1,
Ints1, Gtf3c6, Celf1, Plcb3, Sdc3, Psg16, Map4k5, Mif4gd, Dus3l, Ppp5c, 1700047G03Rik, Tbc1d21, Trpc4ap, Aars2, Ndufc1, Alkbh7, Gm2762, Aip, Ago2, Apobec3, Foxd2os, Gm13279, Ptgr1, Hsd3b7, Unc5cl,
Acbd4, Cabin1, Zbtb39, Lrrk1, Cyth4, Rwdd2b, Fpgs, Gh, Slc6a8, Faap100, 2610005L07Rik, Gm2109, Ehbp1l1, Mt1, Tjp3, Nfkbil1, Gpaa1, Zpbp, Csk, Qtrt2, Snora41, Alyref2, Sufu, Tab1, H4c3,
Rfc2, Mst1r, TCTE3, Zfp319, Snhg17, Cstdc2, Tafa2, Cacnb3, Tcaf2, Tram1, Zfp638, Upk2, Tlr6, Mtmr6, Rrs1, Snora44, Amigo3, Hif1an, Bptf, Lsm11, Slc25a38, BC025920, Mrps16, Ndufv1, Atoh8,
Rubcnl, CYHR1, Ung, Rsf1, Vmn2r29, Foxs1, Ndufaf3, H1f6, Ndufv2, Ptpn2, Tamm41, Ttll4, Polr3e, Tatdn1, Mc1r, Ccdc102a, Lpcat3, Pnisr, Ermp1, Efna4, Kif18b, Crb2, Sec31b, ORF61, Prpf18,
Best1, Rmnd5b, Gm15663, Utp6, Cox15, Nsmce4a, Spag1, M6pr, Api5, Snhg26, Top1mt, Tmprss9, Mctp1, Fam133b, Cs, Rnf139, Extl3, B230208H11Rik, Matcap1, Ndufb10, Dpysl5, A230108P19Rik, Sack1d, Apol8, Nmur1,
Pkn3, Tgfb3, Tmtc4, Hscb, Cxcr1, Aanat, Idua, Efnb1, Katnbl1, Stim1, Col9a2, Lrrc66, Gm13285, Apoa1, Wfdc10, Gata3os, H3f3a, Ccdc71l, Rsph6a, Ifit2, Ffar1, Ccdc59, Asl, 2310015A10Rik, Zfp398,
Eef2, Zc3h7a, Rpp14, Exosc8, Mdk, Ndufa13, Nus1, Actr1b, Nipsnap2, Cd2bp2, Pdlim7, Particl, Abhd8, Prmt3, Nemp2, Atg101, Elapor1, 2210417A02Rik, Tcl1b5, Dnmt3l, Mxd3, Nckipsd, Rab2b, Cox14, Pip5k1c,
Clcn4, Asgr1, Slc33a2, Snora43, Rab10os, Ddx18, Fam89b, Dusp1, Entpd6, B3glct, Mrps33, Slc35e4, Gm15008, Nfatc4, Spata20, Reps1, Adprhl1, 2310033P09Rik, Pycr3, Ddx41, Parl, Ppp3r1, Ltb4r2, Cxxc1, 1600029O15Rik,
Nle1, Naprt, Rpl18a, Cep170b, BC051019, Pdzd7, Uba2, Bltp2, Cgnl1, Rps17, Fbxl15, Cenps, Ubr7, Mir145a, Snord15b, Slc25a1, Rpl36, Ovca2, Cab39, Pou2f2, Sema4c, Ermard, Stoml1, 4833412C05Rik, Phospho2,
Pole2, Cbl, Mrm2, Ctcf, Ggt7, Mapk3, Fhip2a, Gadd45b, Ndufa12, Yif1a, Carhsp1, Rrp9, Itgb6, Psmg2, Tnp2, Smim1, Mus81, D030025P21Rik, Uckl1, C2cd4b, 4930528A17Rik, Iscu, Chmp1a, Exd1, Rab27a,
Hapln2, Aire, Vps4a, 4933406C10Rik, Fanca, Wdr18, Gm13290, Pcdhga11, STRA13, Blvrb, Mir449b, Gm4890, Rasa4, Myl6, Rbm17, Mrpl34, Psors1c2, Tsfm, Ubqln4, Otos, Ttll6, Zyx, Mir338, Rnasel, Pinx1,
Homer3, Hsh2d, Pigyl, STXBP3A, Sertad3, Tcerg1, Fabp12, Mir677, Rfc5, Fdxacb1, Pprc1, Myrf, Cd55, Faap20, Gipc3, Rps19bp1, Ptms, Pfn1, Tctn1, Pmpcb, Midn, Tmem134, Sco2, Cep164, Dnajc22,
Bbs10, Eprn, Armc7, Rpl41, Ybx2, Hmcn1, Bms1, Vav1, Pold2, 5830454E08Rik, Ablim3, Tspyl1, Mir19a, Tmem191, Limd1, Psmd1, Gm4827, Kdm7a, Agfg1, Cfap46, Uchl3, Fig4, Fam171a2, Med11, Rpp30,
Rpl13a, Bcl2l1, Wnt7b, Sost, H2bc13, Wif1, Gosr1, Chct1, Ppp4r3b, Cfap276, 9430060I03Rik, Ext2, Zfp219, Rnf43, Cfap210, Rps29, Vars2, Gm6408, Gpr153, BC024582, Mir27a, Gcc1, Crls1, Dhfr, Rasl10a,
Polr2f, Slco5a1, Zdhhc22, Eif2ak1, Smarcd1, Cdc34, Chp1, Pdrg1, Aamdc, Tango2, Gtf3c5, Zc2hc1a, Gm11627, Mir18, Gpr160, Usb1, Dennd4b, Rab13, Fam53b, Gm5476, Zfp444, Kidins220, Plxdc1, Kif20b, Atp6v1d,
Atmin, Alg5, Mapkapk5, Sumo3, Cdipt, Plxnc1, Meak7, Smco1, Keap1, Nck1, Dusp3, Smc3, Rps26, Emilin2, Slc10a4, Magt1, Cpsf1, Phrf1, Acrbp, Tomm40l, Lamtor2, BC037704, 4930579G18Rik, Rnf216, Lrrc71,
Mir124a-3, Rcc2, Irak3, 9430041J12Rik, Npr2, Gm16853, Arpc3, Thumpd2, Dhx16, Dgat1, Fance, Islr2, Zfp598, Plekhg2, Btnl10, Chek2, Tmod4, Csmd3, Pcdhb6, Kcnh4, Six5, Cyren, Mir141, Nlrx1, Plxna2,
Hcrt, Ppox, Nagpa, Faf2, Dennd6b, Ap3m1, Ccdc88c, Chadl, Dgkz, Timcc, Rhot1, Tm2d2, Nat8f1, Dynlt5, Kif1b, Rps4x, Pcsk7, Gdf5, Mir3083, Mlf2, Cep70

Set: CTCF G1E mm9
